Relations of Homo sapiens COX5A in MSigDB transcription factor motif sets, through Pathway Commons

COX5A has its expression controlled by ESR1; SP1.